double-stranded DNA helicase activity
Mus musculus, Gene Ontology annotations

Catalysis of the reaction: ATP + H2O = ADP + phosphate, in the presence of double-stranded DNA; drives the unwinding of a DNA helix.

Identifier: GO:0036121
Synonyms: double-stranded DNA-dependent ATP-dependent DNA helicase activity; double-stranded DNA-dependent ATPase activity; dsDNA-dependent ATP-dependent DNA helicase activity; dsDNA-dependent ATPase activity
Parent terms: is a DNA helicase activity
Aspect: molecular function
Evidence codes: IEA electronic annotation; ISO sequence orthology; ISS sequence or structural similarity

Genes annotated directly (4):
- Anxa1 (annexin A1): enables, ISO
- Ighmbp2 (immunoglobulin mu DNA binding protein 2): enables, ISS; ISO
- Recql (RecQ protein-like): enables, ISS; IEA; ISO
- Upf1 (UPF1 RNA helicase and ATPase): enables, ISS; IEA; ISO
